# immunodeficiency 25

Organism: Danio rerio
Source: Alliance of Genome Resources disease annotations
Evidence codes: IEA electronic annotation

A T cell deficiency characterized by decreased T cell counts, normal B cell counts, and eosinophilia that has material basis in homozygous or compound heterozygous mutation in the CD247 gene on chromosome 1q24.2.

Associated genes (1):
- cd247 (CD247 molecule): implicated via orthology, IEA based on CD247 (Hsa)

Identifier: DOID:0111942
Synonyms: CD247-related disorder; IMD25; immunodeficiency due to defect in CD3-zeta
Parent terms: is a autosomal recessive disease; is a T cell deficiency
